Organism: Homo sapiens
Source: DisGeNET, curated associations
Class: Finding

Associated genes (6):
- ATXN7 (ataxin 7): score 0.30; CTD; 1 papers
- TTPA (alpha tocopherol transfer protein): score 0.30; CTD; 1 papers
- CLN6 (CLN6 transmembrane ER protein): score 0.30; CTD; 1 papers
- TSEN34 (tRNA splicing endonuclease subunit 34): score 0.30; CTD; 1 papers
- TSEN2 (tRNA splicing endonuclease subunit 2): score 0.30; CTD; 1 papers
- TSEN54 (tRNA splicing endonuclease subunit 54): score 0.30; CTD; 1 papers

Disease: Macropsia
UMLS: C0233771
